Organism: Homo sapiens
Source: Harmonizome dataset Achilles Cell Line Gene Essentiality Profiles
Set type: cell line
Association: gene-cell line associations by sensitivity of cell line to gene knockdown
Measurement: relative cell proliferation

Increased fitness (271):
UGT1A1, NUP160, ZNF546, KCNJ10, MTHFD1, CAPN9, RABEP1, GRIA4, KIFC1, PLS3, HAAO, SLC15A4, TGIF2, CDC5L, MTMR14, RXRG, DNAI1, CD200R1, QDPR, GTF3A, SLC12A1, UGT1A7, AKAP8, EGR3, ESX1,
CPE, LDHA, UBE4B, ZC3H13, FXYD2, DPRX, OR10A2, HNF1A, FFAR3, COPA, ATXN10, ERG, LOC100506859, MED30, NOTCH2, NDUFA11, SLC17A5, NPC1, VILL, PLRG1, EIF4G1, CD4, LUC7L2, GTF2I, PM20D1,
NLN, DLX6, RBM47, CCNG1, CLASP2, TRIM48, NHERF2, ENPP3, FGF3, SEMA5A, RNASET2, RNF141, MFN1, TLR6, PRDM1, USP17L5, MPG, EIF4E, RPS29, ILK, MYBL2, TUBB8, KRT79, PEBP4, PMPCB,
PMS2, SLC4A1, SLC35F2, PARP16, COPZ1, TRPM4, APOBEC3H, SLC34A1, DGKG, TIMM50, APOC3, CCR10, RPS4X, WWOX, CAP2, TPSG1, CHRM4, THOC6, DPP9, TRRAP, GNG7, CCND3, IFNA8, MKRN3, GNS,
TP53, CALML3, TBX3, KRT6C, DYNC1H1, HNRNPK, SMG6, EGR2, EBF2, SELE, FOXH1, ASH2L, LIN52, ZNF200, ZNF623, MMP23A, USP17L4, BCKDHA, CXCL2, NEUROD4, AATF, KRT85, SNRNP27, ENPP2, GPR146,
DDX50, NMNAT1, TXNDC15, ZFYVE16, AHCYL1, GALR2, DNAJC12, RPL22, PVR, TEX30, KCNE4, ATP6V0E1, HIBADH, HS6ST2, CANX, ATP2A2, SLC39A13, ZNF275, CCL14, FBXO27, CWC22, ATP5F1EP2, OGG1, SBK1, NECTIN2,
LOC647208, SGCB, DDHD2, EIF2B5, USP17L3, TGFB1, LEFTY2, SMARCE1, TNNC2, TSC22D2, ZNF787, DLK2, DIMT1, SPRED2, THRAP3, ATOH7, SRSF3, RPAP1, ZNF500, SYT10, ARF1, ARNT, MMP23B, PRPF18, RPL23AP64,
EIF6, TRA2A, MPPED1, NUP58, ZNF571, SOX5, ZNF197, MMP28, GRM8, PCDHA8, GPRC5C, EIF2B4, BCOR, USP17L1, SIRPA, CLEC3B, OR2T12, KDM1A, TRIM33, GJA4, ZKSCAN1, CBLL2, HDAC8, ZNF84, LANCL1,
CCNB1IP1, FGD1, PPP1R14C, RETSAT, TWIST1, ATP6V1H, TXNL4A, HSPA9, CLEC2D, DDX27, AP3S1, PNPLA5, OR10A5, HBD, PLAGL1, HNRNPM, SOX4, PGLS, NSD3, NT5C2, MYBBP1A, RPGR, PDE6C, GPR119, TMLHE,
IL20, BMP3, TYROBP, PLCD3, SOX18, SF3B3, TRHR, RUFY1, SLCO1B1, GRIN2A, ACSS1, PTGES3, DUSP22, IGBP1P1, MAN2B1, CD79A, HOXD11, C1QBP, POLR1B, PHF5A, ME2, KCNJ15, NAA20, UGGT1, ID4,
OR10R2, RAB21, MXI1, VAPA, ZNF711, LSM6, ZC3H18, ABHD2, CDAN1, AKR7A2, RAX2, PSMD13, GALNS, SLC2A11, HOXB4, TTK, ZNF248, CSAD, LOC390705, PDCL3, VSX2

Decreased fitness (214):
SERPINA2, MRM2, PDIA6, HLA-C, SLC27A6, UBE2J1, IL26, RAB19, ZNF101, EPS15L1, SLC25A18, PRKAR2A, BMP15, UGT2A1, OR2AK2, LOC652119, SLC30A1, MARCO, ZNF781, MAPK1, TRIM17, TNFSF12, NRIP1, PTCH1, EIF2AK3,
SLC33A1, COL13A1, ADH6, LILRA4, SNAPIN, NAALAD2, POU2F3, ENAM, CHD1, IL6R, RNH1, NONO, CTTN, GZMH, TAOK1, ZNF407, FH, PCDHA10, PRDM4, PBK, SMARCA1, MCTP2, MYLK3, AGPAT3, TMPRSS4,
PDS5B, ZBTB25, ZRANB1, TGFB2, KCNJ6, PLOD2, CST2, NCOA2, PON2, CRMP1, CHD6, MICA, JAG2, IFNA2, INSM2, HOXA13, HOXD13, AXL, RBP2, PTPN12, POLN, CD34, INSR, MYO3A, NUAK1,
C19orf48P, SATL1, ZNF560, HLA-DQA1, CD46, IL2RA, KCNK10, TXNDC17, POLB, CHRNB2, CYP3A43, ATRX, FBXO24, RGS16, TNFSF12-TNFSF13, EGLN1, UBR1, PLXNA3, SECISBP2L, MBD2, ECHS1, MCM3, IGFBP6, EPHA5, KIF16B,
HSDL2, CD274, WT1, AKAP3, TCN2, FAF2, CD163, DRP2, LPAR4, KRT18, NOD2, ACSL6, LPAR3, TRIM7, IP6K3, PNLIP, ALG13, OR51V1, PTGER2, B3GNT2, MAP3K11, ZNF835, F2, PAPPA2, FRAT1,
RNF148, KHDRBS2, APOA2, CXCR3, ZNF213, BCL2L13, DDX41, DMAC2L, RGS17, UBR2, UNC5C, ANKRD49, ATF6, CHEK1, TXNRD1, USO1, ADIPOR2, ANXA4, ERBB2, MRGPRF, ZNF665, TEC, MC3R, SMARCC1, ADRA1B,
ARSA, ZNF117, PAK2, SENP3, TRPV6, SYT15, GLS, NAPEPLD, NAPSA, SEPHS1, LARGE1, CCL8, AMDHD1, RNF212, ENTPD2, SLC2A4, BLOC1S1, POU1F1, ZNF792, FBN2, SOX10, NFAT5, PCDH11Y, OR3A3, TGFB1I1,
ATP6V0E2, P2RX2, SLC35E2B, ZNF32, SDR16C5, DPP7, MITF, COX7C, CEACAM3, TAS1R1, ABCB5, SLC25A4, NR6A1, ZFP37, WDR54, SLC5A3, ZNF222, EED, SLC6A7, NDUFA8, PIK3CB, ETV1, CASP8, ERI1, OR51F2,
PSME1, PDCD1, MOCS3, SYT7, ATP6V0D2, OR8A1, TMX3, FANCD2, MTA3, PPP1R15B, IGFBP1, CIAO1, TNFRSF19, CST4

Gene list: C32
